PMC4496176-oncotarget-06-8687-s002.xls-breast down-regulated-Unnamed 129
Homo sapiens, Enrichr library Rummagene signatures

Study: PMC4496176
Set type: gene sets mined from supplementary tables of open-access papers
Resource: https://rummagene.com/

Labelled down (50):
ABL1 ACTB ACTG1 ARHGEF2 ARPC1A ARPC1B ARPC2 ARPC3 ARPC4 ARPC5 ARPC5L CD14 CDC42 CDH1 CLDN1 CTNNB1 CTTN EZR FYN HCLS1 ITGB1 KRT18 LY96 NCK1 NCK2
NUCLEOLIN OCLN PRKCA RHOA ROCK1 ROCK2 TLR4 TLR5 TUBA1A TUBA1B TUBA1C TUBA4A TUBA8 TUBAL3 TUBB TUBB1 TUBB2A TUBB2B TUBB3 TUBB4B TUBB6 WAS WASL YWHAQ YWHAZ
